Organism: Mus musculus
Source: MSigDB 2026.2.Mm, Mammalian Phenotype Ontology

Members (19):
Bcl2, Casp9, Klf13, Ncoa3, Mlf1, Slc40a1, Usp4, Steap3, Wt1, Nfe2l2, Eef1e1, Nfkb2, Mtor, Braf, Tlx1, Ets1, Polb, Bcl2l11, Trp53

Gene set: MP_ABNORMAL_SPLENOCYTE_APOPTOSIS
deviation in the number of spleen cells undergoing programmed cell death
Exact source: MP:0009340
